Organism: Homo sapiens
Source: ChEA3 tissue library, lung
Content: genes co-expressed with the factor in samples of this tissue

Co-expressed genes (300):
AC009120.3, RP13-210D15.4, XX-FW81066F1.2, DEFB109B, AC131097.4, RP11-508N22.9, RP11-84A14.6, CYP4A26P, RP11-481L19.3, GPR79P, AC073464.7, CLDN34, RP11-741G21.1, FXYD6-FXYD2, RP11-481L19.2, RP11-848G14.2, CCL27, RPL23AP34, OR5BK1P, RP11-402G3.5, BCRP1, OR8T1P, TRIM26BP, MRPL35P3, IFITM4P,
LGALS9DP, CTC-312O10.2, OR5E1P, GRIFIN, OR10AB1P, YTHDF3, RP11-131M6.1, RP13-228J13.10, AC007272.3, CTD-2285G11.1, OR2A42, MED28P8, HCG22, OR6U2P, RP11-403I13.4, OR52H2P, RP1-172H20.4, PTP4A1P6, OR2A1, RP11-672F9.1, AGAP13P, BMS1P3, NIPA2P1, FAM25BP, RP11-403I13.9,
PFN1P4, RP11-727A23.8, AC007283.4, AC004381.8, RP11-613H2.1, RP5-937E21.8, NUP210P3, OR5BT1P, BMS1P21, CSPG4P5, COX7BP2, RP11-23J9.7, ENPP7P5, RP11-303G3.6, RP11-690I21.3, AC010642.2, FAM238A, RP3-511B24.5, FAM74A3, AC055876.1, RP11-182J1.14, RP11-586K12.13, SPINK7, RP11-113C12.4, AC005779.2,
CTC-250P20.2, GPAA1P1, RP11-15B24.3, KRT18P60, PLGLA, REG3G, RP11-141C7.2, CCDC196, RP11-346J10.2, PDZK1P1, FAM25A, RP11-1281K21.2, RP11-106M3.2, GOLGA8M, AL450992.6, RP11-100G15.12, RP11-644F5.15, OR5BA1P, OR52V1P, BMS1P7, RP11-477J21.2, RP13-210D15.9, SIGLEC22P, PGBD4P3, BP-2171C21.2,
ENPP7P7, AC090774.2, OR6E1P, RP11-231C14.6, GS1-124K5.8, OR7E101P, ETDB, RP5-1173I20.1, C14orf180, OOSP1, RP11-403P17.5, RHOXF1P1, RP11-368M16.7, RP11-343C2.9, ACSM5P1, RSU1P3, CYP2G1P, RP11-266K4.1, RP11-382B18.5, SPATA20P1, AC213203.1, RP11-166N6.3, RP11-506K19.1, RP11-343C2.7, CDRT15,
LY6L, RP11-645C24.4, RP13-644M16.4, AC093063.2, RP11-274B21.13, RP11-752G15.4, HMGN2P28, FAM151A, ENPP7P4, RP11-605P22.1, RP11-192N10.2, RP11-551L14.8, AC018804.6, TDH, PLGLB2, RP11-402G3.3, RP11-157L3.6, AC073135.8, CICP6, KRT8P47, PCBP2P1, RNF186, UGT2B10, AQP2, RP11-123K3.4,
OR56B4, DPYS, ANKRD62P1, KRTAP5-2, MBL3P, LAP3, RP11-369J21.13, RP11-250H24.2, PFN1P6, CTD-2649C14.1, PPP1R2P4, SNX18P26, SMIM10L2B, VENTXP6, KIAA0040, RP11-576N17.3, RP11-346M5.1, DEFB109A, LINC02881, RP11-1280N14.3, RP11-702H23.2, AC243587.1, HMGN2P5, WASHC2FP, ULK4P2,
BMS1P4, DPPA2P4, RP11-686G8.1, RP4-665N4.4, IGHE, ADAM21, PFN1P8, TSSK2, PFN1P3, TSSK1B, RP11-23J9.6, PDE4DIPP4, IMPA1P1, RP11-184J23.2, RP11-322N21.2, FAM91A1, TUBA3E, MYH7, ACKR5, CTD-2313N18.7, RP11-505K9.4, RP11-1305N21.3, RPS21P4, MRPS6P2, AL365273.1,
AC005041.11, AC114737.3, FOXS1, CYP4F25P, AC027682.1, TAS2R12P, DEFB109D, RP11-986G18.3, VPS11, PCBP2, AC007875.2, RBBP4P2, RP11-795F19.5, HMGN2P35, HCG27, RPL23AP51, CTC-527H23.1, NCAPGP2, AC018735.1, RP11-340E6.1, AP005242.1, PPIEL, RP11-440I14.4, RP11-392E22.5, PRR13P1,
AC023908.1, CLCP1, CADM3, TRGV1, GKN3P, RP11-74M13.5, CDRT15P1, CR848007.2, HMGN2P38, TMED11P, RNF2P1, RP11-50E11.2, UGT2B17, C5orf67, CSPG4P13, DPPA2P3, GPR146, AC092835.2, PGAM2, CH17-385C13.2, STRIP1, ZNF705A, ZDHHC4P1, TNNI3K, AC007389.1,
RP11-404P21.9, RP11-322E11.6, PARGP1, CTD-2547E10.6, RPSAP41, RP11-248C1.3, ANKRD18CP, RP11-213G2.1, CLEC19A, SAPCD1, ACMSD, RP11-697N18.3, RP11-27I1.4, RP11-342A23.1, RNASE2, RP4-614O4.11, SMURF2P1, ALX3, BTNL10P, TMED6, CASP1P2, HSD3BP5, CELF6, AC144568.4, TUBA3D,
ANKRD20A17P, ULK4P3, AC010547.9, AC005822.1, UBE2Q2P11, IRF5P1, BPIFB9P, OR2C3, ENDOU, GCSHP3, RP13-33H18.1, REP15, RNASE3, CSNK2A3, RP11-295P9.13, HNRNPA1P62, OR2A4, OR56A7P, ULK4P1, AGAP10P, RP11-206L10.8, RP11-192I24.1, HAND2, RP11-474N8.9, SEC22B

Transcription factor: ZNF512 (zinc finger protein 512)
